ATC Code A03A
Homo sapiens, Enrichr library MAGMA Drugs and Diseases

Set type: genes mapped to variants associated with a trait
Resource: https://github.com/nybell/drugsets/tree/main/DATA/GENESETS

Genes (9):
- CHRM4 (cholinergic receptor muscarinic 4)
- CHRM3 (cholinergic receptor muscarinic 3)
- CYP1A2 (cytochrome P450 family 1 subfamily A member 2)
- CHRM1 (cholinergic receptor muscarinic 1)
- CYP3A4 (cytochrome P450 family 3 subfamily A member 4)
- CYP2D6 (cytochrome P450 family 2 subfamily D member 6 (gene/pseudogene))
- EHMT2 (euchromatic histone lysine methyltransferase 2)
- DRD1 (dopamine receptor D1)
- CHRM2 (cholinergic receptor muscarinic 2)
